Gene set: GOBP_ADENOSINE_TO_INOSINE_EDITING
Species: Mus musculus
Database: MSigDB 2026.2.Mm, GO biological process
Description: adenosine to inosine editing
Exact source: GO:0006382

Members (7):
Adad1, Adad2, Adar, Adarb1, Adarb2, Adat2, Adat3
